BI-D1870
Homo sapiens, DGIdb

Targets (4):
- RPS6KA1 (ribosomal protein S6 kinase A1): inhibitor; GuideToPharmacology, TTD
- RPS6KA6 (ribosomal protein S6 kinase A6): inhibitor; GuideToPharmacology
- RPS6KA3 (ribosomal protein S6 kinase A3): inhibitor; GuideToPharmacology, TTD
- RPS6KA2 (ribosomal protein S6 kinase A2): inhibitor; GuideToPharmacology, TTD
